Eye Abnormalities
Rattus norvegicus, Rat Genome Database disease ontology annotations

Congenital absence of or defects in structures of the eye; may also be hereditary.

Identifier: DOID:9008296
Synonyms: ABNORMALITY OF THE EYE; eye abnormality; OCULAR ANOMALIES
Parent terms: is a eye disease; is a Congenital Abnormalities
Child terms with annotated genes: exudative vitreoretinopathy (12); popliteal pterygium syndrome (3); persistent hyperplastic primary vitreous (10); oculodentodigital dysplasia (2); Cole-Carpenter syndrome (2); oculoauricular syndrome (2); ablepharon macrostomia syndrome (1); 3MC syndrome 1 (2); anterior segment dysgenesis (33); Duane-radial ray syndrome (1); Pierson syndrome (3); foveal hypoplasia 2 (1); congenital myelofibrosis with anemia, neutropenia, developmental delay, and ocular abnormalities (1); DeSanto-Shinawi syndrome (1); neurodevelopmental disorder with eye movement abnormalities and ataxia (1); intellectual developmental disorder with ocular anomalies and distinctive facial features (1); ankyloblepharon-ectodermal defects-cleft lip/palate syndrome (1); Stromme syndrome (1); Joubert syndrome 1 (32); Joubert Syndrome 2 (1); Joubert syndrome 9 (4); CODAS syndrome (1); oblique facial clefting 1 (1); cryptophthalmia (18); blepharophimosis (26); microphthalmia (118); hydrophthalmos (7); coloboma (92); aniridia (8); Axenfeld-Rieger syndrome (9); De Hauwere syndrome (2); Craniofacial Anomalies and Anterior Segment Dysgenesis Syndrome (1); Microcornea, Myopic Chorioretinal Atrophy, and Telecanthus (1); Kapur-Toriello Syndrome (1); Congenital Nephrotic Syndrome with or without Ocular Abnormalities (3); OCULOGASTROINTESTINAL NEURODEVELOPMENTAL SYNDROME (1); Anophthalmia (16); SHORT STATURE, IMPAIRED INTELLECTUAL DEVELOPMENT, MICROCEPHALY, HYPOTONIA, AND OCULAR ANOMALIES (1); PHACE Association (1); NEURODEVELOPMENTAL DISORDER WITH INTENTION TREMOR, PYRAMIDAL SIGNS, DYSPRAXIA, AND OCULAR ANOMALIES (1); Ectopia Lentis (8); Neurodevelopmental Disorder with or without Anomalies of the Brain, Eye, or Heart (1); Basel-Vanagaite-Smirin-Yosef syndrome (1); Developmental Delay, Language Impairment, and Ocular Abnormalities (1); Brittle Cornea Syndrome (2); Retinal Dysplasia (4); TIMES Syndrome (1); Neuroocular syndrome (2)
Evidence codes: IDA direct assay; ISO sequence orthology

Genes annotated directly (72):
- Abca4 (ATP binding cassette subfamily A member 4): ISO from ClinVar PMID:10958761
- Aipl1 (AIP like 1 HSP90 co-chaperone): ISO from ClinVar PMID:25741868
- Alms1 (ALMS1, centrosome and basal body associated protein): ISO from ClinVar PMID:25741868
- Apaf1 (apoptotic peptidase activating factor 1): ISO from CTD PMID:9753320
- Apc (APC regulator of WNT signaling pathway): ISO from CTD PMID:16938888
- Arl6 (ARF like GTPase 6): ISO from ClinVar PMID:15258860
- Atp6ap1 (ATPase H+ transporting accessory protein 1): ISO from ClinVar PMID:28492532
- Bmpr1a (bone morphogenetic protein receptor type 1A): ISO from CTD PMID:15804571
- Bmpr1b (bone morphogenetic protein receptor type 1B): ISO from CTD PMID:15804571
- Cacna1a (calcium voltage-gated channel subunit alpha1 A): ISO from ClinVar PMID:25741868
- Cacna1c (calcium voltage-gated channel subunit alpha1 C): ISO from ClinVar PMID:23861362
- Cacna1f (calcium voltage-gated channel subunit alpha1 F): ISO from ClinVar PMID:25741868
- Camk2a (calcium/calmodulin-dependent protein kinase II alpha): ISO from ClinVar PMID:28135719
- Camk2b (calcium/calmodulin-dependent protein kinase II beta): ISO from ClinVar PMID:25741868
- Cbs (cystathionine beta synthase): ISO from ClinVar PMID:10363126
- Cdh2 (cadherin 2): ISO from ClinVar PMID:25741868
- Cdh23 (cadherin-related 23): ISO from ClinVar PMID:18429043
- Cnga3 (cyclic nucleotide gated channel subunit alpha 3): ISO from ClinVar PMID:14757870
- Col17a1 (collagen type XVII alpha 1 chain): ISO from ClinVar PMID:25741868
- Col4a1 (collagen type IV alpha 1 chain): ISO from CTD PMID:20385946
- Col5a2 (collagen type V alpha 2 chain): ISO PMID:16431952
- Crb1 (crumbs cell polarity complex component 1): ISO from ClinVar PMID:25741868
- Crppa (CDP-L-ribitol pyrophosphorylase A): ISO from CTD PMID:22522421
- Cyp1b1 (cytochrome P450, family 1, subfamily b, polypeptide 1): ISO from ClinVar PMID:10655546
- Diaph1 (diaphanous-related formin 1): ISO from ClinVar PMID:28492532
- Ep300 (EP300 lysine acetyltransferase): ISO from ClinVar PMID:28492532
- Foxc1 (forkhead box C1): ISO from ClinVar PMID:14506133
- Frem1 (Fras1 related extracellular matrix 1): ISO from CTD PMID:23221805
- Fyco1 (FYVE and coiled-coil domain autophagy adaptor 1): ISO from ClinVar PMID:21636066
- Gjb2 (gap junction protein, beta 2): ISO from ClinVar PMID:25741868
- Ift122 (intraflagellar transport 122): ISO from CTD PMID:20493458
- Jag1 (jagged canonical Notch ligand 1): ISO from CTD PMID:12022040
- Kmt2a (lysine methyltransferase 2A): ISO from ClinVar PMID:28492532
- Lrat (lecithin retinol acyltransferase): ISO from ClinVar PMID:25741868
- Lrp4 (LDL receptor related protein 4): ISO from ClinVar PMID:25741868
- Mcub (mitochondrial calcium uniporter dominant negative subunit beta): ISO from ClinVar PMID:25741868
- Mug6 (murinoglobulin 6): ISO from ClinVar PMID:25741868
- Myoc (myocilin): ISO from ClinVar PMID:11004290
- Ndst1 (N-deacetylase and N-sulfotransferase 1): ISO from CTD PMID:16020517
- Ndufa12 (NADH:ubiquinone oxidoreductase subunit A12): ISO from ClinVar PMID:21617257
- Ocrl (OCRL, inositol polyphosphate-5-phosphatase): ISO from ClinVar PMID:25741868
- Pax6 (paired box 6): IDA PMID:9247338; ISO PMID:10441571; ISO PMID:12721955
- Pcgf2 (polycomb group ring finger 2): ISO from ClinVar PMID:25533962
- Pde6c (phosphodiesterase 6C): ISO from ClinVar PMID:25741868
- Pex6 (peroxisomal biogenesis factor 6): ISO from ClinVar PMID:15542397
- Ptpn11 (protein tyrosine phosphatase, non-receptor type 11): ISO from ClinVar PMID:11992261
- Rax (retina and anterior neural fold homeobox): ISO from CTD PMID:27941970
- Rpe65 (retinoid isomerohydrolase RPE65): ISO from ClinVar PMID:15024725
- Rpgrip1 (RPGR interacting protein 1): ISO from ClinVar PMID:24123792
- Sh3pxd2b (SH3 and PX domains 2B): ISO from CTD PMID:19669234
- Shh (sonic hedgehog signaling molecule): ISO from CTD PMID:24973920
- Slc13a5 (solute carrier family 13 member 5): ISO from ClinVar PMID:25741868
- Slc25a46 (solute carrier family 25, member 46): ISO from ClinVar PMID:25741868
- Slc38a8 (solute carrier family 38, member 8): ISO from ClinVar PMID:25741868
- Smarca4 (SWI/SNF related BAF chromatin remodeling complex subunit ATPase 4): ISO from ClinVar PMID:10601012
- Snap25 (synaptosome associated protein 25): ISO from ClinVar PMID:25741868
- Sox2 (SRY-box transcription factor 2): ISO PMID:19471311; ISO PMID:19921648
- Sptan1 (spectrin, alpha, non-erythrocytic 1): ISO from ClinVar PMID:28492532
- Surf1 (SURF1, cytochrome c oxidase assembly factor): ISO from ClinVar PMID:10443880
- Tfap2a (transcription factor AP-2 alpha): ISO from CTD PMID:19685247
- Tgfb2 (transforming growth factor, beta 2): ISO from CTD PMID:9217007
- Tgfbr2 (transforming growth factor, beta receptor 2): ISO from CTD PMID:16885183
- Tmem67 (transmembrane protein 67): ISO from ClinVar PMID:19574260
- Trpm6 (transient receptor potential cation channel, subfamily M, member 6): ISO from ClinVar PMID:32581362
- Trpv4 (transient receptor potential cation channel, subfamily V, member 4): ISO from ClinVar PMID:28492532
- Tsc2 (TSC complex subunit 2): ISO from ClinVar PMID:25741868
- Tubb3 (tubulin, beta 3 class III): ISO from ClinVar PMID:18414213
- Tyr (tyrosinase): ISO from ClinVar PMID:16098056
- Ube3a (ubiquitin protein ligase E3A): ISO from ClinVar PMID:25212744
- Ush2a (usherin): ISO from ClinVar PMID:25741868
- Vars2 (valyl-tRNA synthetase 2, mitochondrial): ISO from ClinVar PMID:25741868
- Vsx1 (visual system homeobox 1): ISO from CTD PMID:15051220

Genes annotated directly: ISO from ClinVar (10):
Ahi1, Dync1h1, Fgd1, Gab1, Gnat2, Nyx, Rbp4, Rp2, Setd5, Smc1a

Further genes annotated to more specific terms (294):
Braf, Prpf8, Hmgn2, Brpf1, Kmt2d, Wdr81, Tns2, Actg1, Itpr1, Med23, Adamts14, Maz, Lamb1, Magel2, Cenpf, Satb2, Hccs, Cc2d2a, Abcb6, Glis3, Ctdp1, Tspan12, Hnrnpu, Nhs, Mir204,
Arid1b, Scnn1b, Oca2, Stau2, Twist2, Sec24d, Nphp1, Ppp2r5d, Tp63, Mip, Gli2, Sall2, Cdh5, Huwe1, Fat4, Six6, Disp1, Fras1, Mmachc, Ppp2r5c, Igbp1, Smad6, Eya1, Col11a2, Tctn1,
Pigl, Chd7, Aldh7a1, Rbsn, Kif11, Rab3gap1, Zdbf2, Bcor, Fzd4, Ift140, Zfp407, Dyrk1a, Fto, Pde6d, Piezo2, Caprin2, Prss56, Nipbl, Capsl, Ltbp2, Tbce, Slbp, Mks1, Atoh7, Nmnat1,
Trim44, Fbn1, Slc19a2, Tcf4, Zxda, Tsc1, Rlig1, Micall2, Tbx1, Ash1l, Lrrc8c, Stag2, Arhgap35, Sall4, Wt1, C1qtnf5, Scarf2, B9d1, Ndufb11, Dicer1, Gja8, Specc1l, Arhgef12, Pax2, Gli3,
Fgf8, Dagla, Otx2, Fadd, Smoc1, Col3a1, Shoc2, Wdr37, Exosc9, Traf7, Efnb1, Bclaf1, Vrk1, Frem2<fpl>, Lonp1, Ctnnb1, Ercc6, Rpgrip1l, Vax1, Cplane1, Prss23, Sin3b, Clcn4, Arhgap29, Srd5a3,
Mfrp, C2cd3, Cyp4v3, Tlcd3a, Cdc45, Il1rapl1, Kif1a, Mmp1, Bfsp1, Mau2, Chrnb2, Mab21l2, Ryr1, Aff4, Naa10, Ankrd11, Pitx3, Aldh1a3, Ofd1, Lsm10, Tmsb4x, Nrp1, Hmx1, Shank3, Frmd5,
Arpc4, Sos1, Foxl2, Alx1, Cdon, Ctc1, Cdh11, Masp1, Zbtb18, Med13l, Pclo, Myh10, Myo18b, Gja8<m1Cub>, Porcn, Rab3gap2, Cdk13, Irf6, Prr12, Myrf, Asph, Arl13b, Wnt7b, Vsx2, Rere,
Notch1, Pitrm1, Gclc, Chd4, Slc16a12, Tlk2, Mpc1, Crebbp, Sox6, Tmem208, Ndp, Elp4, Hmgb3, Colec11, Nf2, Bckdk, Fancd2, Rarg, Puf60, Flt1, Capn15, Zfp469, Fzd5, Kif21a, Kat6b,
Gdf6, Yap1, Flna, Nhej1, Hspg2, Grcc10, Tenm3, Setd1a, Heatr6, Dab1, Cdkn2a, Rarb, Adamtsl4, Rpl10l, Tmem216, Cep290, Adamts18, Ttc21b, Odad1, Foxe3, Kras, Parp6, Nr6a1, Mtss2, P4hb,
Pxdn, Med12, Ift172, Cryba1, B9d2, Smo, Pak3, Prdm5, Scn4a, Smad4, Ralbp1, Nars2, Sox11, Smg9, Gja1, Tmem98, Cep41, Mitf, Adamts17, Borcs6, Ptch1, Med25, Ctcf, Wdr45, Grip1,
Ogt, Ppp2r1a, Smchd1, Frem2, Stra6, Wac, Inpp5e, Hdac6, Smarca2, Pten, Hhat, Trpm3, Actb, B3glct, Ube3b, Pdia6, Katnip, Lamb2, Gnb5, Gdf3, Lrp2, Cryba1<Nuc1Dbsa>, Kdr, Tctn2, Tmem237,
Chuk, Ripk4, Cox7b, Ephb2, Notch2, Acta1, Fat1, Mid1, Sema3e, Cdk5rap2, Lrp5, Armc9, Znf408, Fus, Dact1, Bmp4, Arhgap6, Champ1, Pitx2
